Organism: Homo sapiens
Source: GenCC gene-disease validity submissions

Genes (1):
- ANOS1 (anosmin 1): definitive (x-linked, ClinGen) PMID:1518845 PMID:8513320; strong (x-linked, Labcorp Genetics (formerly Invitae)) PMID:1594017 PMID:7677154; strong (x-linked, PanelApp Australia) PMID:1594017 PMID:8504298

Disease: hypogonadotropic hypogonadism 1 with or without anosmia
Identifier: MONDO:0010635
